Organism: Xenopus tropicalis
Source: Gene Ontology annotations
Aspect: molecular function
Evidence codes: IBA biological aspect of ancestor; IEA electronic annotation

Genes annotated directly (3):
- gcgr: enables, IEA; IBA
- glp1r: enables, IEA; IBA
- glp2r: enables, IBA

GO term: glucagon receptor activity
Combining with glucagon and transmitting the signal across the membrane by activating an associated G-protein; promotes the exchange of GDP for GTP on the alpha subunit of a heterotrimeric G-protein complex.
Identifier: GO:0004967
Parent terms: is a G protein-coupled peptide receptor activity
